Organism: Macaca mulatta
Source: Gene Ontology annotations
Aspect: biological process
Evidence codes: IBA biological aspect of ancestor; IEA electronic annotation; ISS sequence or structural similarity

Genes annotated directly (1):
- TYROBP (transmembrane immune signaling adaptor TYROBP): involved in, ISS

Genes annotated directly: involved in, IEA; IBA (4):
- PLXNC1 (plexin C1)
- PLXND1 (plexin D1)
- SEMA6D (semaphorin 6D)
- PLXNA3 (plexin A3)

Genes annotated directly: involved in, IEA (17):
ARHGDIA CRMP1 ECE1 EDN1 EDNRA ERBB2 FARP2 FLNA KDR MET MST1R NRP1 NRP2 PLXNB3 RHOA SH3BP1 TREM2

Genes annotated directly: involved in, IBA; IEA (11):
- PLXNA1 (plexin A1)
- PLXNA2 (plexin A2)
- PLXNA4 (plexin A4)
- PLXNB1 (plexin B1)
- PLXNB2 (plexin B2)
- SEMA3C (semaphorin 3C)
- SEMA3E (semaphorin 3E)
- SEMA3F (semaphorin 3F)
- SEMA4A (semaphorin 4A)
- SEMA4C (semaphorin 4C)
- SEMA4D (semaphorin 4D)

Genes annotated directly: involved in, IBA (13):
SEMA3A, SEMA3B, SEMA3D, SEMA3G, SEMA4B, SEMA4F, SEMA4G, SEMA5A, SEMA5B, SEMA6A, SEMA6B, SEMA6C, SEMA7A

GO term: semaphorin-plexin signaling pathway
The series of molecular signals generated as a consequence of a semaphorin receptor (composed of a plexin and a neurophilin) binding to a semaphorin ligand.
Identifier: GO:0071526
Synonyms: semaphorin-plexin signalling pathway
Parent terms: is a cell surface receptor signaling pathway
